Organism: Mus musculus (genes given as human orthologs)
Source: Harmonizome dataset Allen Brain Atlas Adult Mouse Brain Tissue Gene Expression Profiles
Set type: tissue
Association: gene-tissue associations by differential expression of gene across tissues
Measurement: gene expression by in situ hybridization

High expression (358):
UBE2E1, ANGPT4, ACBD7, MRPL3, TRPV6, KLHL6, CCL1, LRRC61, CEP192, FAM3B, NETO2, ZNF558, ZNF426, CDC25C, OTOA, AP1S2, ZNF688, GXYLT1, PTRHD1, NUP35, CCDC17, RASEF, IBSP, SCARF2, RTKN2,
C8orf76, IKZF5, FAAP24, SLC2A2, DZIP3, PPIL4, DPEP3, VAMP4, AKAP7, SRPK3, TRIM21, SPECC1, FAM162B, PLSCR5, SETX, ASGR2, SPMIP5, ZNF692, TMEM39A, EPHB1, NPHS1, CEACAM19, MARCHF11, GKAP1, NPM3,
FBXL8, PLA2G4F, ANAPC13, PLAC8L1, USP35, TECR, GPATCH1, MECOM, PSMB9, MPL, OR56A4, SEMA4D, UBQLN2, CLDN7, LRRC3C, CACHD1, VAMP5, CDCA5, ZBTB7A, BNC2, BATF, TTC21A, TMEM121, BPI, ATF7,
TRIM6-TRIM34, PCDHB16, NFRKB, POFUT1, GKN2, KAT8, HPF1, GPRASP1, TSGA10, SLX4IP, GTPBP4, SNRPN, KLHL1, TCEANC2, WDR73, DDO, GABRG2, ZNF226, GZF1, TRIM66, ALDH1A3, SLC26A1, PCDHGA2, TAS2R4, MS4A5,
GPATCH2, GPC5, IL7, ACRV1, VWA5B2, MTHFS, CASP9, TNFAIP8, AHCTF1, SFRP4, MIOX, SIRAL2, HSF4, MAB21L1, SLC10A2, VSIG10L, MED12L, TRIM7, TMEM132C, MGRN1, IFNA4, TLCD2, TTC16, DISP1, PLXNA1,
C4orf46, ORAI1, FAM120C, KRT39, RASL12, CAPZA3, L3MBTL4, SEMA6A, SHROOM2, MID1, ONECUT1, PLA2G12A, C10orf53, RWDD2A, DDX28, TMEM177, SEMA7A, GABPA, IFNK, SDAD1, CDH24, GTPBP8, DNMT3L, POLR3B, KRT16,
OR10Q1, TTLL10, IRX1, DSCAM, PIGH, EBI3, EXOC1, TTF2, SLC12A5, ATP8A1, MIER1, SPAG5, DNAJC27, KCNK5, SLC46A2, SLC10A6, TAF15, IL7R, EMC10, SEMA3F, HERPUD1, NBAS, PAWR, NPAS1, CDKL1,
PTPRM, GABPB1, TTN, TULP3, AGO3, MCUB, ZIC4, ZIC5, HOXA9, ADAD1, TIPARP, TMEM170A, XRRA1, EFHC1, NUP214, KHDRBS2, BDP1, ARNT, TUBAL3, NR0B2, PTGS1, ARRB2, IL33, ZPBP, ANKK1,
PIP5KL1, SEMA3B, GCC1, LMF1, RRP15, RGS17, OPHN1, PCM1, CCDC97, NIPBL, UAP1L1, RNASE11, TRIM10, CLCN7, CD83, HJURP, CALCRL, ZNF773, PHYKPL, RXRG, CYP2J2, EMC8, RGS9BP, BPIFB4, PLCXD3,
PAIP1, KRT81, AIP, DPY19L2, PPP2R3A, DGCR2, TMEM154, ODAM, CBFB, SMARCA2, RAB28, ATR, RBM34, PCSK6, UGT2A2, ALDOB, S100A13, MASTL, FIBIN, PDK3, SLC17A6, ZNF503, CABCOCO1, OGFOD1, LILRB4,
SNX30, PLCXD2, OR9Q1, ONECUT2, MIS18BP1, HMGCLL1, ZNF469, ZBTB24, VAV2, PDE3B, PRDM11, DOC2A, DENND4B, AXIN1, NODAL, BBS9, SP1, TCEAL7, PROM1, IL23A, PAQR6, NBR1, INPP5E, SCAF11, EPG5,
TINF2, ZNF689, LYPD6B, RRM1, KIFC2, STYXL2, WNT2, MICB, NR2F2, CCDC89, ERMARD, ADH4, WNT3, PYGM, GABRB2, XPO6, KRT5, CETN1, AMBN, CCL28, SLF1, MAPK8IP3, FAM167A, EPHB3, H2AZ1,
MEIOC, COL16A1, BHMT2, NEK3, ABCB4, MAD1L1, RP9, WDR35, PRIM1, STRAP, YPEL5, HEATR5A, SAFB, TFCP2L1, GALNTL5, OSGEP, DCAF11, DNAH12, CYYR1, ICMT, CEP170, CNTLN, HS6ST2, DOP1B, NOL7,
DNHD1, GATC, ZNF142, NOVA1, IRGC, TEKT4, GRM8, RBL2, POGLUT1, SUSD3, TFAP2D, DKK1, CHRAC1, HGF, PHC3, RPS8, AGR3, MTMR2, LINGO4, ZFHX3, ACSF3, MFSD2A, LY6G6D, DAND5, SLC30A5,
FN3K, NAP1L5, UNKL, ZNF182, LIN28B, VLDLR, ANKRD61, PUM1

Low expression (304):
EFL1, FGD2, ATP6V0A4, F9, SOCS6, CAMK1G, CYP3A5, CHCHD6, VRK2, NT5DC2, PPAT, RIN2, ARHGAP25, GPN2, RFC4, RPA3, ARMC7, EXO5, CCHCR1, TOMM6, UQCRQ, VPS13C, DCXR, SEH1L, RBP4,
LARP1, STK4, BIK, RNF2, BHLHA15, PNPLA1, THOC1, CSTF2T, MORC1, CD5, RILPL2, MTR, NAB1, EGFL6, MMS22L, PPFIA2, FGL1, TOP3B, SEC31B, MCEE, ESM1, KRCC1, PROZ, CARM1, MCHR1,
HABP2, TMEM9B, IL1A, TSSK3, GBP4, SIRT5, ARHGAP22, MAGT1, COL5A2, H2BC7, FAP, PAN3, FHL2, MMP21, BRICD5, TNNC1, VPS16, ARF6, IL6R, MYH4, FEZF1, GRHL1, NMT2, PDZRN3, LCLAT1,
TCIM, RPS6KL1, RPAP2, SMOC2, RBP3, DAZ2, SLC68A1, KNG1, TGFBRAP1, SLC45A2, FLJ22184, CTSK, DPPA4, COMT, TAF4B, NXNL2, DUOXA1, RASGRP4, DNAJA4, CHAC2, C1QTNF7, C11orf24, KERA, INMT, EIF6,
SLC46A3, SMYD4, DDIT4L, SLC51B, PRMT6, NOP16, CREB1, RNF167, EXOSC6, PHOSPHO2, ABHD5, C1orf54, PGD, TMEM196, NECAP2, LYRM2, ZMAT5, RNASEH2B, TWF2, PARP14, IZUMO1, YAP1, UEVLD, ADGRA2, MND1,
RHEBL1, UGT1A3, YAE1, IKZF3, VWA5B1, IL18, ZNF148, CORO1A, TNFRSF19, SDCBP2, CIAO3, SLAMF6, GSTK1, COX10, ZNF296, DTNA, VIPR1, AMDHD2, HSD17B12, NATD1, TADA2A, SEC16B, SLC35F6, NRAS, ZSWIM1,
ISLR, EMCN, FKTN, BCDIN3D, DPYD, LANCL2, CISD3, NCSTN, AP4M1, RBM4B, LPAR3, TMEM267, DDAH2, FBXO8, LPAR4, RAB3B, TMEM185B, TRPV4, PRSS23, RAB27A, ADH7, HSD17B1, MSTN, TCEAL5, GBP7,
NTSR1, GCK, LMO7, MGAT4A, ADORA2A, ACVR2A, CINP, LYRM9, MATN1, HSPB1, UFSP1, SULT1C2, SCARA5, SMIM8, GSTM4, C2, SLC39A2, MMP19, OMA1, PLA2G15, MTHFD1L, SASH3, C19orf47, FGF3, TPP1,
EGLN2, ZBED3, CDC34, CMPK1, SPACA1, RNPEPL1, CHTF18, PLEKHF1, PHF23, NAT8, TMEM79, UBXN2B, MESP1, RBM39, CCNB1, BCL7C, NFU1, OPLAH, SIM1, CCDC54, KRT24, SNX11, COL7A1, ZDHHC4, RPL18A,
CYP3A7, KRT7, POMGNT2, ERMAP, RSF1, PRRX1, BCR, UBE2F, FGG, DLAT, LRRC58, ZNF691, LIPF, FBXO42, STC1, THOP1, SPATA21, CCR9, APPBP2, PCGF6, GCNT2, ICAM2, DCTPP1, TIPE1, REXO2,
TMEM114, HS1BP3, FABP6, RRP36, MTERF1, DPH7, TDO2, RETREG1, CSNK2A1, CLDN6, B3GALNT1, NABP2, ANTXRL, AVPR2, SPTLC1, RAMP3, DHX40, ARHGAP24, CSRNP2, MYO1A, EIF3B, SLC30A4, MTERF4, DUOXA2, MS4A2,
CRTC2, DYRK2, GBA2, FMO1, H1-2, PAFAH2, TSTD1, MMP12, CMTM8, COX7A1, C3orf70, KMT5C, PIERCE2, LTF, DPEP1, NR2F1, ITGB3, ZDHHC18, LRRC14, RUNDC1, CIMAP1C, ANO2, ADI1, OTOP3, CIMIP4,
SPATA2L, IL12RB2, SLC3A2, FBXO6

Gene list: dorsolateral IC periaqueductal gray
